82 min post first-cleavage Ce
Caenorhabditis elegans, WormBase development annotations

The time period encompassing the 82nd minute post first cleavage at 20 Centigrade with respect to Sulston's lineage tree.

Identifier: WBls:0000193
Parent terms: is a occurrent; is a C. elegans life stage occurring during blastula embryo; part of blastula embryo Ce

Genes expressed at this stage (1):
- ref-1 (Regulator of fusion ref-1): WBPaper00040986
